NCI-H2172
Homo sapiens, Harmonizome dataset COSMIC Cell Line Gene CNV Profiles

disease: non-small cell lung cancer (Cell Line Ontology, CLO_0008061)

Set type: cell line
Association: gene-cell line associations by copy number variation of gene across cell lines
Measurement: copy number variation by microarray

High copy number (59):
ADGRF4 ADGRF2P OPN5 PLA2G7 CD2AP TDRD6 PTCHD4 SLC25A27 FAM174B RHAG ADGRF1 CRISP3 CRISP2 ANKRD66 RCAN2 DEFB133 C6orf141 TNFRSF21 PGK2 ADGRF5 CYP39A1 MEP1A ENPP5 ENPP4 CENPQ
MMUT GLYATL3 CLIC5 CRISP1 CCL28 ZBTB35 LOC648987 LOC100132356 LOC153684 HMGCS1 LOC100506639 GHR ANXA2R C5orf34 TMEM267 SELENOP PAIP1 MRPS30 CCDC152 FGF10 HCN1 NNT LOC340107 LOC100507217 MIR3175
ASB9P1 CHD2 CDH10 IGHG1 IGHE IGHD ADAM6 FAM30A LINC00226

Low copy number (11):
CCDC57 FASN DCXR ASPSCR1 RAC3 DUS1L LRRC45 GPS1 RFNG STRA13 CES1P1
